Set: MP:0002905 decreased circulating parathyroid hormone level
Species: Mus musculus
Database: Enrichr library MGI Mammalian Phenotype 2017
Set type: genes associated with a phenotype

Genes (9):
Casr, Clec2d, Crh, Fgf23, Galnt3, Gcm2, Gnas, Jak1, Pth1r
